Transcription factor: Na (part 2 of 2)
Species: Mus musculus
Database: TFLink, small- and large-scale evidence

Targets, continued:
Arpc2, Hspbp1, Olfm1, Riox2, Pigk, Prdm4, Cdt1, Cox19, Pdxk, Nsun4, Osbpl2, Rab6a, Rsrc1, Eif5a, Adora2b, Sympk, Nhp2, Tmem87b, Zkscan5, Ip6k1, Gm7008, Rfk, Sar1b, Dlgap4, Parp3,
Rhob, Psma6, Lrriq3, Vdac2, Usf1, Pabir1, Ndc80, Vps9d1, Ppif, Tmem168, Rpusd3, Traf5, Pwwp3a, Ndufa13, Churc1, Catip, Prdm9, Tns1, Ptchd1as, Wdr93, Azin2, Slc19a2, Nsf, Lancl1, Acer3,
Sigmar1, Mdm4, Arl8b, H2bc18, Pex5, Usp10, Eral1, Brap, Orai1, Rad51, Fbxl3, Mroh1, Polr3f, Wipf2, Fam216a, Pik3r1, Irf9, Endog, Ralgapb, Fahd1, Asb15, Ncoa5, Kdm1a, Mcub, Mief1,
Lamtor5, Flywch1, Acap3, Hepacam2, Tbc1d14, Rubcn, Ywhah, Rnd1, Strn3, Dguok, Kbtbd8, Psen2, Nsun5, Pals1, E2f2, Dcun1d4, Zfp672, Gdf9, Bcl2l11, Xrcc3, Ptpn23, Plekhm3, Pole3, Clcc1, Carm1,
Arfip2, Anapc4, Mea1, Nmt2, Dolpp1, Nphp4, Ankrd39, Ptov1, Cyb5a, Ppp4r2, Otud1, Smurf2, Crtc2, Gpn2, Rin1, Cep72, H2-Q4, Ankrd26, Lilra6, Hspd1, Zfp1, Taz, Git2, Snrpe, A730061H03Rik,
Gaa, Ube2z, Naa12, Higd1a, D930020B18Rik, Psme3, Sft2d2, Pop7, Rwdd4a, Adamtsl5, Sema6b, Zfp58, Tnip3, Sgf29, Ndufs5, Ing2, Dhfr, Spcs3, Taf12, Socs3, Kdm2b, Arhgap11a, Snrpa, Psmc3, Hes6,
Mib2, Csrp2, Rbck1, Uqcr10, Casp8ap2, Zfp579, Pik3c3, Fanca, Tlr8, Vmn1r4, Ubr7, Lrpap1, Trappc9, Pvr, Gadd45b, Ywhab, Zfand5, Derpc, Gga2, Copb1, Clec16a, Rps6kb2, Wdfy2, Maco1, Mrm3,
Ndufaf8, Map3k3, Tomm34, 2210016L21Rik, Ireb2, Eif2ak4, Ccdc137, Ubtd1, Srsf7, Nfkbil1, Cdk5rap1, Cd302, Timm10, Vps26a, Zmiz1, Sqor, U2surp, Zfp871, Wdr5b, Sirt2, Dhx40, Lap3, Larp7, Thrap3, Lrrc8d,
Dusp5, Gpr180, Hif1an, Rcc2, Cd300a, Ehmt1, Msto1, Arfgap1, Trim44, Ticrr, Ccs, Msh5, Cdk5rap2, Denr, Gpn1, Cep97, Pigo, Ankrd54, Wwp1, Piezo1, Mmp12, Rps6kb1, Chadl, Tollip, Cacul1,
Coq6, Gga1, Kat2a, Rpn2, Yme1l1, Tnnt1, Tmed5, Kptn, Pltp, Snrpf, Slc35a5, Vars2, Ufd1, Apeh, Acp2, Tmem160, Rab22a, L3mbtl2, Stk38, Maml1, Acadsb, Mphosph9, Cmc1, Atg10, Cdkl4,
Tsku, Vma22, Pop5, Cox8a, Micos13, Ypel3, Sinhcaf, Vkorc1, Tha1, Pdcl3, Cdk2ap2, Pwwp2a, Zfp94, Esco1, Stx16, Psip1, Nrip1, Mysm1, Chka, Mri1, Setdb2, Otulin, Mettl21a, Ssc4d, Slc33a1,
Srrm2, Ccn2, Mcf2l, Ndufa7, Stip1, Sh3tc1, Ctdsp1, Foxp1, Wnk1, Prpf40b, Tax1bp1, Fdft1, Fam98a, Fcsk, Gpsm2, Rrm1, Itgam, Tmcc2, Tmem65, Tmem258, Skil, Ap2a2, Zfp622, Cd37, Spaca6,
Snx14, Ttll1, Morn2, Ttc38, Sac3d1, Snrnp48, Bptf, Hs2st1, Snhg16, Utp14b, Hscb, Slc17a8, Slc61a1, Aaas, Psmd7, Larp1b, Emc7, Rpl17, Pgam5, Trim16, Ccdc9, Irs2, Fam72a, Cdc25c, Timm13,
Itsn2, Terf2, Phkg2, Spef1, Rnf43, Vma12, Zfpm1, Kif11, Arl2, Zfp935, Kdsr, Gtpbp6, Litaf, Api5, Pebp1, Chaf1b, Meak7, Slc5a6, Mars1, Sugt1, Ccnl2, Coq10b, Srrm3, Metap1d, Hat1,
Smndc1, Kctd13, Zranb2, Cnppd1, Rps21, Edem2, Ripk2, Kif1c, Gdpgp1, Pmm2, Serhl, Ddhd2, Hnrnpc, Kat8, Srp14, Mxi1, Polr2c, Usp31, Zcchc17, Dimt1, Gm10715, Mtco2, Spring1, Kif13b, Cnot8,
Aldh16a1, Dyrk1a, Mef2b, Raf1, Usp8, Rusc2, Ctr9, Mmd, Sqle, Hnrnpm, Cyth2, Utp4, Mrps35, Serpini1, Nop53, Khdc4, Nop14, Inpp5a, H2ac12, Nelfcd, Bach1, Cct8, Ss18l2, Sf3b6, Pclaf,
Swi5, Dcun1d2, Kctd18, Zfp764l1, Izumo4, Gabpa, Rpl41, Ccnq, Cyfip1, Pskh1, Wdr41, Polr3g, Haus5, Metrn, Dgcr2, Med24, Pigyl, Natd1, Akt1s1, Zmym4, Surf6, Chfr, Acox3, Usp36, Dhx34,
Trappc5, Herc1, Elp4, Ube3b, Rassf5, Rdh13, Klf2, Cox14, Recql4, Tent5a, Fto, Elmo2, Phf13, Sec61a2, Ccne2, Hdhd3, Ube2g1, Tubb5, Bet1l, Vps53, Smc1a, Cars1, Rnf24, Ubqln4, Prpf4,
Psap, Cdca7l, Ikzf5, Fbxw2, Slc10a3, Epm2aip1, Cd47, Tnf, Rab5c, Eif2s2, Top2a, Ftsj3, Pithd1, Cby1, Ndufa12, Chchd6, Dhcr24, Top3b, H4c1, Sra1, Mrgbp, Oxld1, Fbxo48, Ppp1r13l, Tm2d2,
Antkmt, Dtwd2, Mrps26, Abca7, Mrpl22, Zfp629, Ptrh2, Mib1, Sipa1l1, Zfp511, Ndfip1, Exoc5, Lsr, Trak2, Tbc1d10b, Abl1, Fanci, Ccdc181, Cfap410, Prrc2a, Rpa1, Srpk1, Ddah2, Srsf1, Pias1,
Chit1, Myl6b, Usp2, Tsc22d1, Mrps25, Mrpl48, Rps13, Dyrk1b, Ptprc, Mdm2, Ermardl2, Zbtb24, Josd2, Zfp354c, Top3a, Atm, Rhot2, Nup50, Ndufa11, Suclg1, Fdps, H2ax, Agtrap, Dbnl, Ndufb6,
Uhrf1, H2ac4, Cdca2, Rexo4, Ddx39a, Med8, Pycr3, Gnb1, Rmi1, Mxd1, Adam17, Gm27029, Ccnk, Ice1, Slc15a3, Ankle2, Rai1, Slc15a4, Bag4, Pgap3, Zfp846, Taok3, Spats2, Trub2, Ano10,
Vegfa, Tmem170, Trrap, Ddx28, Pla2g6, Ccdc12, Pign, Eno4, B3galt6, Arf2, Rnf150, Smyd3, Nt5c3b, Polr1has, Flot1, Parp10, Farsa, Calr3, Knstrn, Kif3b, Dynlrb2, Ramac, Tnip2, Gtpbp2, Dvl1,
Strip2, Sptbn4, Hadh, Abhd17b, Lrrc24, Bola1, Kif24, Med4, Ddx39b, Serpinb10, Aurkaip1, Toe1, Gfod1, Glrx, Rps9, Relb, Myg1, Pim3, Rpl23, Rpl13a, Ptbp3, Rapgef6, Upf3a, Tmem240, Zfp60,
Arl16, Dgkq, Scaf11, Mrps21, Ctnnb1, Map2k1, Hspa14, Mtnd3, Lysmd4, Prkar2a, Ndufv3, Gm5447, 9130213A22Rik, Fyco1, Mrps18c, Exosc2, Mboat7, Ngdn, Acyp1, Dctn4, Phpt1, Errfi1, Rmdn3, Tnfaip8, Dnajc4,
Umad1, Wnt11, Tle6, Mtr, Mtmr6, Mlec, Cchcr1, Relch, Sfr1, Ap5s1, Ripk1, Xpa, Aldoa, D3Ertd751e, Tfam, Aqp11, Exosc10, Rbsn, Foxk1, Zfp523, Pprc1, Ddx60, Cnot11, Ca7, Sh3gl1,
Ptpra, Oxsm, Gpn3, Hdac4, Hexim1, Dglucy, Trmt6, Gmnn, Mrpl53, Tecr, Pacsin2, Klhdc10, Cplane2, Rbms2, Vars1, Ssr1, Ccdc17, Ppa1, Prkacb, Pigm, Txndc16, Dpp7, Ptpn6, Kbtbd3, Spc25,
Ggps1, Capn7, Psmb9, Ndufs4, Rab11fip1, Wbp4, Topbp1, L3hypdh, Tec, Chic2, Lrfn4, Tubgcp6, Mxd4, Opn3, Sae1, Oaz2, Nectin2, Tnfrsf23, Rps6ka2, Cenpt, Rpl34, Ptchd1, Gm11168, Elp6, N4bp2l2,
Tmem11, Mrpl1, Fam20c, Prkcsh, Tomm40, Styx, Katnbl1, Tex2, Ttc39d, D16Ertd472e, Ampd2, Stambp, Ywhaq, Ssr2, Rbpj, Ube2o, Vps26b, Dnaaf10, Lars2, Mink1, Pnpo, Yars2, Lrrc28, Cables2, Btbd9,
Phospho2, Reps1, Siae, Ift20, Slc30a6, Naa16, Ift88, Prps1l3, Tmem140, Psmf1, Srsf11, Rundc1, Cradd, Rpl11, Zfp69, Exosc1, Tm9sf4, P4ha2, Gm14401, Mrpl14, Ing4, Polr1f, Mybl2, Ddx42, Zc3h3,
Atg4d, Cmtr2, Heg1, Rbm5, Ptges2, Egr2, Wdr74, Slc66a2, Lrig2, Aff1, Specc1, Klhl15, Stag1, Btbd8, Eif3l, Arl4c, Zswim3, Fen1, Adam10, Arpin, Nudt12, Sucla2, BC025920, Pdp1, Alyref2,
Ppil1, Nf2, Slc35f5, Trmt1, Adamts10, Ciart, Spata2, Atg5, Wasf2, Znrf2, Naa40, Rere, Fhip1b, Arhgap12, Ermard, Eaf2, Dvl3, Myo9b, Tsnaxip1, Ppp2r3c, Aanat, Ppp1r21, Isca2, Smu1, Ubox5,
Nol6, Pmvk, Snrpc, Srgap3, Dpp8, Fam111a, Tnfaip3, Ccdc9b, Elovl5, Asb1, Sppl2b, Znhit6, Mettl26, Tex10, Ap5m1, Vps39, Psma4, Kyat3, Ccm2, Txnip, Mapk8ip3, Prpf40a, Vps18, Noazfp, Ralgapa2,
Yju2b, Vps33a, Snupn, Rab24, Ipo4, Ogfr, Serinc4, Apoo, Prc1, Nudcd3, Mars2, Sumo3, Abcg1, Maf1, Slc22a5, Mafa, Pcgf1, Cnot12, Cntd1, Magi3, Socs2, Efcab12, Ppp1r8, Cox7c, Gtpbp8,
Mettl8, Lin9, G3bp2, Zbtb41, Gm16253, Cryzl1, Chordc1, Slc22a4, Ninj2, Gucd1, Tent4b, Mzt1, Gm29609, Flrt3, Dnajc30, Ngly1, Tmem41b, Ark2n, Rad21, Itpr3, Ets1, Ttc39a, Zfp747, Calm3, Slc2a8,
Sumo2, Ccdc78, Myd88, Tspyl2, Acaa1a, Tmem205, Zbtb8os, Ankra2, Rab5a, Stk3, Csnk1d, Pik3r2, Klhl7, Mrpl28, Fcgrt, Laptm4a, Pop1, Tmt1a, Cmip, Tomm40l, P2rx7, Mgat4b, Zc3h12c, Pcnx3, Ube2c,
Cenps, Mark2, Cdc26, Papss1, Sptlc2, Psmd12, Atp8b2, Sec24a, Zcwpw1, Mdh2, Pdp2, Zfp12, Zfp36l2, Zfp90, Minpp1, Bloc1s5, Prdx5, Rps2, Nuak2, Pan3, Cyb5r1, Tor2a, Emsy, Bud31, Fam185a,
Rgs9, Gosr2, Lrrfip2, Aebp2, Mia3, Ino80, Oscp1, Sdc4, Mcur1, Aplp2, Tubb4b, Dcaf8, Ggnbp1, Sap30bp, Rpl28, Ddost, Rpe, Dcaf7, Zfp326, Cog2, Pip5k1c, Dynlt2b, Ddx20, Wiz, Rbm4b,
Baz1b, Hinfp, Pde4d, Rnf25, BC049762, Creb3, Retreg3, Babam2, Calr, Rpl30, Fis1, Gnpda2, Zfp74, Stx11, Cxcr4, Lrrc61, Nop10, Vps11, Tssk6, Rnd2, Nle1, Snapc4, Rpl13, Baiap2, Atg9a,
Nars1, Rpl21, Dact3, 2010315B03Rik, Zfp282, Cmc4, Actn4, Tgfbrap1, Angptl3, Exo5, Atpaf2, Rab3ip, Kansl2, Gpat4, Cct4, Srebf2, Pex19, Snrnp25, Ncapd2, Ppp3cc, Imp4, Rae1, Coq4, Cfap36, Fli1,
Unc5a, Fmn1, Rin2, Pnrc2, Hs6st1, Ube2q1, Fbxw5, Ctdsp2, Ric8b, Rpl29, Zfp219, Lta4h, Kremen1, Tcerg1, H2ac7, Zfp866, Psmd3, Med21, Ctdp1, Tube1, Rps23, Acsl3, Akirin2, Smg9, Hic2,
Exosc4, Cdkn1b, Gm14403, Ebi3, Rapgef1, Ech1, Gda, Dctn5, H2bc14, Myo1c, Ccdc18, Sp1, Slc41a3, Arhgef1, Decr2, Cnot4, Coq7, Gm10722, Atxn1, Heca, Dnaaf5, Ubr3, Sel1l, Pafah2, Nat10,
Pcif1, Riox1, Slco4a1, Tnfaip8l1, Herc4, Pcmtd1, Hdac5, Itsn1, Elmod2, Mrps28, Btd, Fmnl3, Ldlrap1, Ccdc77, Kbtbd6, Timm50, Dera, Mcoln1, Sbf1, Xkr8, Gm28042, Ddx24, Pfkfb4, Smap2, Lpcat1,
Erp29, Zfp146, Yif1a, Ddx47, Rpf2, Ggcx, Gpank1, Plin3, Mycbp2, Golga5, Ralgds, Ints10, Hsd17b14, Hps5, Cyb561d1, Tctn1, Gm10719, Ei24, Ipo8, Selenop, Gm10778, Zdhhc18, 9430015G10Rik, Pex7, Raver1,
Rnf40, Fam241a, Arv1, Mtres1, Prelid3b, Atp6v1g2, Prdx3, Prmt3, Csnk1a1, Alg6, Rhog, Zdhhc5, Mtrex, Rgl1, Rnf181, Dnajc5, Ift43, Ttll5, Lipe, Ppih, Ints13, Nlgn2, Trpc4ap, Lca5, Cnot10,
Nckipsd, Zfp784, Zfp811, Mtg1, Ints2, Cct3, Nav1, Gorasp1, Rnf146, Abr, Aktip, Pdik1l, Rab1a, Cdca4, Psmb2, Mrps15, Snrnp27, Phtf1, Zfp825, 2310009B15Rik, Elk4, Alg9, Tlr1, Atp13a1, Sharpin,
Rnf8, Ak8, Samtor, Gzf1, S100a8, Rit1, Cdnf, Pi4ka, Bin1, Pcid2, Thap12, Ccrl2, Smarcc1, Lsm5, Szrd1, Nup88, Cdiptos, Socs4, Tmem38a, Dusp1, Mmachc, Napg, Clp1, Atraid, Snx3,
Aggf1, Sec23ip, Chkb, Kdm5c, Mapkbp1, Ctnna3, Rps19, Pfdn1, Fnip2, Gba1, Lima1, Mims2, Cd300lf, Myo9a, Rcc1l, Slc35b2, Tlcd1, Nt5c3, Rad23a, Lilrb4a, Mgrn1, Zfp324, Stard9, Scn4a, Yipf5,
Garnl3, Pola2, Fam50a, Akap1, Macir, Ankrd13d, Zng1, Asf1b, Ttc8, Srebf1, Ccdc30, Fbxo47, Tmco6, Zc3h7a, Nsun7, Tgfbr1, Cep104, Esco2, Rras, Ahsa1, Meaf6, Ndel1, Qpctl, Lsg1, Ifrd2,
Nsmf, Ccndbp1, Iqcc, Emg1, Sgpl1, Snrpd3, Simc1, Cirbp, Cirsr, Pip4p1, Taok2, Melk, Gchfr, Drg2, Irak3, Vamp3, Mettl27, Gm5464, Eif3e, Paip2b, Serinc3, Galnt1, Utp23, Eri1, Epn1,
Ctsa, Lyrm4, Zmynd8, Enho, Snapc1, Cenpw, Gm28557, Smim11, Rasa3, Mastl, Surf1, Hopx, Cage1, Dbt, Slc2a1, Fosl1, Myo10, Son, Ccdc124, Yjefn3, Slc12a6, Gm20431, H2-T10, Sesn3, Arid4b,
Galk2, Rpap2, 2310033P09Rik, Alg2, Icmt, Rps8, Aamdc, Tob1, B4galt7, Spart, Oser1, Zfp712, Tecpr2, Inpp5d, Cops7a, Pcm1, Bdh2, Etfa, Fam229b, Prkar1b, Megf8, Nrde2, Hspa8, Nub1, Ctnnbl1,
Aprt, Ypel5, Grpel1, Nol12, Prcc, Vps51, Ssbp2, Adsl, Washc3, Setd6, Zfp429, Ndufa6, Vmp1, Larp4b, L2hgdh, Grk4, Tubb2a, Bbip1, Cep162, Immt, Ppat, Kif5b, Sde2, Scg2, Camk2d,
Eif1, Crcp, Reep6, Sbno2, Uros, Depdc1b, Cyhr1, Nemp1, P4ha1, Gas2l1, Ubash3b, Mgst1, Pes1, Asl, Gamt, Ccdc92, Akap10, Rab11b, Nap1l4, Wsb1, Cfdp1, Erp44, Yae1d1, Trp53rka, Rexo2,
Fry, Tepsin, Adnp2, Cfap20, Slpi, Nup210, Rbms1, Fez2, Rps16, Nudc, Cxcl10, Rgp1, Fbf1, Tasor, Zfp692, Zfp593, Phb1, Prkcd, Cstdc2, Ipo13, Tubg1, Fbl, Atox1, Gm12258, Zbtb20,
Rrp9, Prex1, Gm20518, Alg12, Pilra, Dync2h1, Skic2, Snx25, H2ac11, Gm49486, Gng10, Hsbp1, Rsf1, Lysmd1, Anapc5, Casc3, Cops6, Snf8, Gm28041, Fgd2, Tox4, Polr2f, Ctcf, Edem3, Usp42,
Scrib, Pdlim7, Sdf4, Carnmt1, Ganc, Zfc3h1, Gns, Polq, Uhrf2, Wdr55, Pagr1a, Adck5, Dnajc3, Fancc, Rsl1d1, Myo18a, Hdgf, Twf2, Nudt8, Cox7a1, Gm20458, Rad9b, Phlpp1, Angel2, Nktr,
Dpep2, Irf2bpl, Micall2, Ttll4, Usp34, Dpy19l4, Zscan21, Ogfod2, Mthfd1l, Sec61a1, Pus1, Pate2, Spast, Rtn2, Mtf2, Irf4, Hrob, Zfp689, Klf13, Cmss1, Swsap1, Lrrc25, Ugt1a6a, Rps29, Aloxe3,
Ccdc88c, Fgr, Gabarapl1, Rnf215, Fcf1, Cct5, Pex14, Acd, Triobp, Agbl5, Pde4dip, Vrk1, Fpgs, Anks3, Pkp3, Steap3, Mettl25b, Tbrg4, Trim62, Txnl1, Mtnd4l, Spns1, Usp16, Creld2, Camk2g,
Cd14, Klhdc3, Dhdds, Hmgb1, Rragc, Psmd4, Xpc, Tmem222, Synj1, Sbk1, Mrpl4, Fam222b, Plxnc1, Zbtb37, Atp6v1d, Pi4kb, Ppfia3, Rpl12, Senp5, Cox7a2, Spsb1, Cdh23, Rac1, Lix1l, Abl2,
Dpf2, Gins1, Rbbp5, Rwdd1, Samd1, Ddx17, Uqcc6, Gls, Prxl2c, Sirt4, Hdac1, Megf9, Apba3, Sub1, Dffa, Tmem192, Atp5mc2, Ctnnd1, Def6, Asnsd1, Eif4ebp2, Nsl1, Ube2d1, Pcf11, Exosc3,
Gfap, Cstad, Cyp39a1, Gtf2h4, Bcl2l1, Hps6, Brms1, Chtf8, Katnip, Asic3, Rapgefl1, Ubn2, Inf2, Ogfod3, Gm2a, Tpt1, Pfas, Crocc, Rpl3, Aatf, Bcap31, Tax1bp3, Nsfl1c, Cdk5r1, Gpr3,
Nfrkb, Nek10, Cd40, Ccdc163, Poldip2, Vash2, Tmem170b, Cep120, Nbr1, Fh1, Azin1, Rpl23a, Abca17, Pa2g4, Cib1, Serpinb2, Hivep3, Fam107b, Dctn6, Kif3a, Hp1bp3, Atrnl1, Slc16a10, B3glct, Dnajb12,
Psmb6, Washc4, Ttc5, Sack1d, Asxl1, Xab2, Hmbox1, Atosb, Spata33, Apc, Zc3h10, Rtca, Srrm1, Slc6a19, Foxo1, Sh3bp5, Rc3h1, Grk6, Ormdl3, Fam78a, Pfkl, Rab5if, Osbp, Spata2l, Rad51ap1,
Diaph3, Ilf3, Ttc13, Rad54b, Eif4g1, Ect2, Efemp2, Dnm1, Dnph1, Shisa5, Mrpl34, Gm49342, Gpsm1, Gas7, Imp3, Rac3, Abhd11, Sh2b3, Thada, Ldha, Unc45a, Smim14, Noc4l, 4930558K02Rik, Ccdc126,
Dnajb4, Zbtb45, Zfp933, Cat, Zmat5, Mrpl23, Nedd9, Atp5pd, Mapre2, Mlh1, Gtpbp4, Dnase2a, Pbxip1, Smarca4, Fasn, Hint2, Mogs, Cenpb, Sirt3, Kctd9, Qtrt1, Actr6, Scp2, Mettl22, Dmap1,
Atp5f1b, Cry2, Pla2g15, H6pd, Inpp5k, Mapre1, Oit3, Cpeb3, Gemin4, Bckdha, Tbcb, Nit2, Rasal2, Eapp, Ccdc38, Bcas2, Sertad1, Fam3a, Prpf39, Trim23, Hsf2bp, Tedc1, Tasl2, Trim17, Tmtc3,
Ndufb5, Slc30a4, Drc8, Rbm19, Acadvl, Exosc9, Atp2b4, Med13, Mapre3, Tmem208, Pomp, Thoc3, Klrg2, Ppm1a, Trim47, Thumpd1, Ldb1, Atp6v0a2, Trim30a, Mamstr, Gatc, Gigyf2, Lrch4, Nup214, Ankrd16,
Parp4, Sfxn2, Crkl, Tbc1d23, Mvd, Tmbim4, Plppr2, Tmc6, Trp53, Ilrun, Kdm3a, Prpsap1, Zfp41, Nop9, Mtarc2, Kifbp, Rhebl1, Ssh1, Cenpa, Cpt1a, Cbarp, Bend6, Hnrnpa3, Man1b1, Ltbr,
Ago3, Bcl6b, Tma7, Mctp1, Stk11, Tas1r1, Slc38a12, Polr3h, Jmjd7, Lekr1, Atpsckmt, Tufm, Foxa3, 4930519G04Rik, Cdca3, Slc19a1, Fos, Plk3, Ccdc146, Arfgef2, Zswim6, Poll, Lrp10, Cntrob, Thap1,
Coro1b, Slc25a39, Zfp260, Psmd5, Rpain, Pex10, Hspb6, Crem, Crlf3, Tpm1, Psmb5, Gmfg, Parp2, Ciao1, Nbeal1, Peli3, Cfl1, Yif1b, Acot8, Mtrf1l, Stam, Kpna6, Cdr2, Crls1, Foxs1,
Rps26, Zfp382, Haus2, Dgat1, Apaf1, Spred3, Lyrm9, H2-Ab1, Mpi, Lclat1, Cpsf3, Neurl2, Snapc5, Tmem43, Homez, Rwdd3, Sbds, Srp68, Fubp1, Spty2d1, Acat1, Ndufa8, Rnf44, Slc3a2, Rasgrp2,
Lpcat3, Batf2, Man1c1, Lsm2, Ivns1abp, Morn1, Saraf, Efcab14, Chmp2a, Gtf2b, Prn, Coa4, Irgq, Mrpl10, Hsp90aa1, Cert1, Syncrip, Max, Rnmt, Cyb5b, Tsc1, Nfia, Trub1, Lrrc57, Cep70,
Uqcc2, Alkbh4, Ggct, Tasor2, Irf8, Fam219a, BC029722, Nek2, Zcchc2, Safb, Ccdc90b, Zfp369, Rad51d, Rbm42, Cnep1r1, Myh10, Il1r1, Polr2h, Cfap184, Lsm10, Trappc2b, Ube2f, Pmf1, Dnm2, Znrd2,
Pheta2, Rab8a, Strada, Sbno1, Hspa5, Erlin2, E2f5, Ctns, Ier5, Coq8b, Ppp1r37, Spg7, Cenatac, Slc25a23, Rab14, Sf1, Nudt21, Lair1, Matcap1, Yipf1, Dhrs1, Dbp, Gys1, Retsat, Necap1,
Phc2, Cs, Nagk, Mapkap1, Otub1, Elovl1, Prmt5, Aasdhppt, Abi1, Zfp207, Dync2i1, Eef1akmt4, Nprl2, Helq, Hist1h2ap, A330017A19Rik, Tmem39a, Gtf2ird1, Nt5c2, Dexi, Fancg, Sc5d, Polr2i, Abhd16a, Dhx35,
Nfe2l2, Naif1, Srpk2, Inpp5f, Irgm2, Rps27, Rnpc3, Nol4l, Mto1, Eml6, Pkn3, Nr1h2, Ubxn2a, Slc25a17, Klhl26, Snrnp40, Ercc2, Zc2hc1a, Glul, Ppm1l, Mcm10, Stat5b, Zfp316, Tprkb, Rcl1,
Sirt6, Zeb1, Rheb, Susd6, Ssr3, Arf1, Troap, Brd4, Kiaa0895, Klhdc4, Brat1, Pdss1, Poldip3, Acly, Ccnt2, Mrps24, Ap3d1, Uvssa, Nfatc3, Stk32c, Nfu1, Ribc1, Mad1l1, Ppp2r5b, Hmgxb4,
Relt, Cspp1, Rtf2, Dctn3, Kctd12, Tmx4, Rbak, Fbxo42, Smc3, Eif2ak1, Rfwd3, Dcun1d5, Sys1, Apba1, Il18rap, Ccdc134, Odf2l, Naa80, Eif5b, Dlg1, Clec12a, Fam151b, Ube2s, Gm13278, Kpna1,
Atg16l2, Ap1s1, Cd68, Tnni1, Cycs, Lins1, Aagab, H2-K1, Col11a2, Fxr1, Tnpo3, Gstp1, H2ac20, Slc52a3, Bag3, Pnp, Nsun2, Ccnyl1, Trmt1l, Surf2, Capns1, Cdca5, Clptm1l, Snrpa1, Inpp1,
Washc1, Psmd14, Pmp22, Cyth1, Ppp2cb, E2f3, Rpl10, Cep290, Stoml2, Hspa1l, Rplp0, Ahdc1, Trappc8, Dvl2, Ankrd37, Ythdc1, Llgl1, Mis18bp1, Paics, Cks1b, Clk4, Hspa1b, Ptpn1, Nsun3, Mif,
Zfand1, Mier1, Zfp383, 1810062G17Rik, Mrpl38, Ldaf1, Slc68a2, Tpst2, Rxra, Coq9, Nhlrc1, Fkbp14, Stat5a, Hdgfl2, Mtmr9, Tmem127, Agl, Med7, Morc3, Rangap1, Elp5, Mpzl1, Rhbdd1, Mthfsl, Il1b,
Gpatch11, Pikfyve, Gpr157, Endov, Ppme1, Cwc22, Lrrc8a, Xpo6, Spdl1, Plxnb3, Prr13, Erbb3, Iqch, Tapbp, Tppp3, Dock9, Rnft2, Mthfd1, Wdtc1, Ecd, Rlf, Zdhhc12, Adprs, Mtfr2, Tcf3,
Emc6, Dst, Vps29, Kcnu1, Lonp1, Arfrp1, Rbm11, Slc25a42, Nol8, Mta2, Cyb561d2, Mrpl18, Atp7a, Cd82, Ercc1, Nfam1, Arhgap33, Daglb, Pgp, Trip10, Aacs, Zfp174, Wdfy1, Pbrm1, G6pc3,
Xtbd1, Eif6, Atp6v1f, Fzd5, Txnrd1, Dolk, Arf4, Zfp719, Utp6, Dop1b, Tcf19, Tgds, Slc25a11, Atp1a3, Csrp1, Trappc13, Arl8a, Rprd1a, Unc119, Tsc22d3, Enkd1, Prpf8, Eif2b5, Wasl, Klrb1c,
Ndufb2, Sh3glb1, Cfap210, Tex14, H2bc12, Phb2, Phf5a, Polr2e, Atp5pb, Cdk5, Slc25a36, Gnptab, Cnbp, Wdr4, Zfp707, Sec11c, Stk11ip, Dpm1, U2af1, Ndufb4, Acad10, C2cd2, Stk38l, Cd83, H2bc3,
Med16, Zbed6, Rbm34, Rbm6, Klhdc2, Zdhhc20, Dap, Ugdh, Chchd5, Dnajc14, Mex3c, R3hdm2, Selenof, Mturn, Cog7, Atxn2, Xpo5, Ddx23, Polr3e, Arhgef19, Golph3l, Napsa, Mlxip, Pptc7, Hgsnat,
Gtf2f2, Ccdc43, Psmc3ip, Zfp160, P3h1, Parp6, Ik, Rpap3, H2bc7, Trp53inp1, Map2k3, Gpx4, Mtrf1, Pmel, Ferry3, Hhex, Ssr4, Dzank1, Mrpl49, Rnf115, Ccna2, Arl3, Mthfs, Set, Iba57,
Trem2, Cdc37, Zzz3, Ift172, Xrcc2, Gsk3a, Zup1, Dennd2c, Zfp568, Aste1, Taf1c, Gbp7, Nmnat3, Med1, Atp7b, Knl1, Suco, Wipi2, Ankrd40, Tagap, Camsap1, Acad11, Gm10384, Phf23, Tmem33,
Clic4, Syngr4, Haus4, Sertad3, Ralgps1, Tacc3, Entpd7, Hyou1, Spink10, Dmac2, Gemin6, Rnf14, Ube2l3, Kif15, Klc1, Ift22, Rell1, Gm13283, Rpl38, Pbx1, Glis2, Selenoi, Insig2, Tmem151a, H2ac8,
Srcap, Kdr, Bysl, Pum2, Gm10720, Praf2, Ogg1, Hmgb2, Mrpl9, Dusp3, Atp5f1a, Bin3, Jup, Ilk, Fam161b, Sltm, Mff, Mrpl39, Adam8, Emd, Eea1, Ehbp1, Snx4, Inip, Slc25a19,
Phykpl, Hnrnpr, Gm13275, Dnajc24, Braf, Nab1, Ptma, Ackr4, Sgms1, 9130230L23Rik, Mx2, Orai3, Map2k7, Chp1, Mus81, G3bp1, Zmiz2, Prkab2, Ahsa2, Ap5b1, Csnk1e, Siva1, Aamp, Ist1, Selenon,
Ift25, Neil1, Nanp, Amn1, Ulk1, Mapk14, Copg2, Rnf103, Msl3l2, Chchd7, Wdr82, Rxrb, Samd15, Ado, Plat, Stxbp1, Pon3, Tmem230, Hnrnph2, Papolg, Numbl, Ppp2r3d, Laptm4b, Dgkz, Slc4a8,
Mtpn, Chid1, Alpk1, Mccc2, Rfc2, Ctdnep1, Mycbp, Pgpep1, Ccdc191, Glg1, Rps4x, B9d1, Dhx8, Zcchc8, Fmnl2, Tial1, Gtpbp3, Trap1, Fkbp4, Zc3h14, Gspt1, Lrsam1, Stard6, Cep192, Creb3l2,
Rab35, Zfp715, Dnaja1, Suv39h1, Senp2, Zfyve1, Btrc, Etv5, Pomgnt1, Commd6, Heatr5b, Zfp64, Mlst8, Huwe1, Tmem163, Gosr1, Jag1, 2310057M21Rik, Zxdc, Ptpn4, Pomt1, Srp72, Ppcdc, Lat, Fgfrl1,
Wdr73, Spice1, Ttyh3, Cab39l, Pepf, Naglu, Bola2, Pum3, Top1mt, Birc6, Wdr13, Ciao3, Wfdc17, Ubald1, Gbe1, Pin1, Mettl3, Lrrc20, Bbs5, Rassf4, Ppp2r5a, Senp3, Fosb, Slc11a2, Polh,
Gdf5, H2aj, Gm16181, Men1, Dcaf17, Pkib, Epop, Dpm2, Mterf4, Ndfip2, Ppp1ca, Atp5mf, Asb6, Ankrd10, Accs, Tmem147, Rita1, Zbtb48, Src, Sugp2, Drc4, Nubp1, Gdpd5, Sec22c, Cct2,
Dph7, Tcf25, Mblac2, Slc35a4, Ptpre, Styk1, Tia1, Cog8, Arpc5l, Snapin, Rfc5, Abcb8, Lmln, Trip4, Uvrag, Grap, Fbxl19, Psmd8, Rela, Msh2, Bltp3a, Uspl1, Cops7b, Mepce, Ddx11,
Dcp2, B4galt6, Tef, Zfp456, Tbc1d24, Eef2, Adam15, Irf1, Spc24, Zhx3, Spryd4, Ing3, Serf2, Wdr1, Psmb4, Acbd4, Gnpat, Tlcd3a, Slc25a26, Zc3h11a, Tbc1d17, Wdr38, Ccdc157, Scamp3, Pigv,
Smim26, Lrwd1, Tbc1d10c, Naprt, Spata13, Amz2, Tmem97, Lrr1, Kpna3, Trim30b, Nudt2, Nup188, Gclm, Hspa9, Nfatc2ip, Sf3b4, Ubap1, Slbp, Nasp, Ccdc107, Atp9b, Gpatch3, Rpia, Btg1, Ginm1,
Mcu, Mettl9, Slc25a25, Tmem94, Mosmo, Hgh1, Lsm7, Atp6v1b2, Ccl9, Tmem270, Pdcd6ip, Birc5, Sepsecs, Arnt, Gbf1, Cox18, Hnrnpu, Abtb1, Tigd5, Zmym6, Uqcrq, Sertad2, H2ac22, Brd8, Gorasp2,
Nthl1, Tmem144, Tomm22, Garin5a, Tmem184c, Ccdc117, Rplp1, Rpl36, Wwox, Ttf1, Atf3, Ncaph, Lrrc40, Polr2a, Hmg20b, Lrrc45, Nucleolin, Emc4, Scrn3, Setx, Grsf1, Lrrc27, Hsf1, Pi4k2b, Nphp3,
Oxa1l, Ablim2, Slc1a5, Mrtfa, Sipa1, Fbxo38, Garin1a, Atp5po, Cfap57, Calm1, Tmem9, Ddi2, Mrpl55, Sugp1, 2210418O10Rik, Osbpl8, Ints6, Eif2s1, Rchy1, Ewsr1, Nsrp1, Smim7, Plin2, Lrch3, Ppp3ca,
Magoh, H2bc9, Hnrnpdl, Gfod2, Rnaseh2b, Adss2, Zfp276, Vps37b, Klhl25, Numb, Secisbp2l, Sfpq, Dip2b, Tnfrsf21, Apc2, Fance, Pomgnt2, Diaph1, Gm10644, Zfp874a, Dyrk3, Iqcg, Mcm8, Clcn7, Ncf2,
Lck, Uqcrc1, Afg1l, Slc16a6, Abcb9, Carf, Nudt1, 4930503L19Rik, Mrps7, Jak2, Jak3, Alg1, Ppm1d, Tmed9, Ube2v1, Pgghg, Ruvbl2, Nek1, Rab4b, Rrp8, Borcs6, Sod2, Il27, Bccip, Bcas3,
Txndc11
